Organism: Macaca mulatta
Source: Gene Ontology annotations
Aspect: biological process
Evidence codes: IBA biological aspect of ancestor

Genes annotated directly (3):
- H9H2V1: involved in, IBA
- TOMM20 (translocase of outer mitochondrial membrane 20): involved in, IBA
- TOMM20L (translocase of outer mitochondrial membrane 20 like): involved in, IBA

GO term: tRNA import into mitochondrion
The process in which a tRNA is transported from the cytosol into the mitochondrial matrix.
Identifier: GO:0016031
Synonyms: cytoplasmic tRNA import into mitochondria; cytoplasmic tRNA transport into mitochondrion; cytoplasmic tRNA, mitochondrial import
Parent terms: is a RNA import into mitochondrion; is a tRNA transport
